# GO0016043 cellular component organization

Organism: Mus musculus
Source: miEAA, miRWalk GO mature

microRNAs (16):
mmu-miR-19b-3p mmu-miR-223-3p mmu-miR-7b-5p mmu-miR-335-5p mmu-miR-340-5p mmu-miR-15a-5p mmu-miR-34b-5p mmu-miR-26a-5p mmu-miR-297a-5p mmu-miR-758-3p mmu-miR-541-5p mmu-miR-425-5p mmu-miR-136-5p mmu-miR-124-3p mmu-let-7b-5p mmu-miR-9-5p
